Organism: Gallus gallus
Source: Gene Ontology annotations
Aspect: cellular component
Evidence codes: IBA biological aspect of ancestor; IEA electronic annotation; ISS sequence or structural similarity

Genes annotated directly (5):
- CUL9 (cullin 9): part of, IBA
- SKP1 (S-phase kinase-associated protein 1): part of, ISS
- FBXW8 (F-box and WD repeat domain containing 8): part of, IEA
- LOC421255 (cullin-9-like): part of, IBA
- RBX1 (ring-box 1): part of, IEA

GO term: Cul7-RING ubiquitin ligase complex
A ubiquitin ligase complex in which a cullin from the Cul7 subfamily and a RING domain protein form the catalytic core; substrate specificity is conferred by a Skp1 linker and an F-box protein.
Identifier: GO:0031467
Synonyms: CDL7 complex; CRL7 complex; cullin-RING ligase 7; SCF7 complex
Parent terms: is a cullin-RING ubiquitin ligase complex
